# ECM Regulators

Organism: Mus musculus
Source: Matrisome Project master list (Naba et al. 2012, PMID:22159717)

Members (304):
1810010H24Rik, A2m, Adam10, Adam11, Adam12, Adam15, Adam17, Adam18, Adam19, Adam1a, Adam1b, Adam2, Adam20, Adam21, Adam22, Adam23, Adam24, Adam25, Adam26a, Adam26b, Adam28, Adam29, Adam3, Adam30, Adam32,
Adam33, Adam34, Adam39, Adam4, Adam5, Adam6a, Adam6b, Adam7, Adam8, Adam9, Adamdec1, Adamts1, Adamts10, Adamts12, Adamts13, Adamts14, Adamts15, Adamts16, Adamts17, Adamts18, Adamts19, Adamts2, Adamts20, Adamts3, Adamts4,
Adamts5, Adamts6, Adamts7, Adamts8, Adamts9, Adamtsl1, Adamtsl2, Adamtsl3, Adamtsl4, Adamtsl5, Agt, AI182371, Ambp, Astl, BC048546, BC051665, BC100530, BC117090, Bmp1, Cd109, Cela1, Cela2a, Cela3a, Cela3b, Cpn2,
Cst11, Cst12, Cst13, Cst3, Cst5, Cst6, Cst7, Cst8, Cst9, Csta1, Csta2, Csta3, Cstb, Cstdc1, Cstdc2, Cstdc3, Cstdc4, Cstl1, Cts3, Cts6, Cts7, Cts8, Ctsa, Ctsb, Ctsc,
Ctsd, Ctse, Ctsf, Ctsg, Ctsh, Ctsj, Ctsk, Ctsl, Ctsll3, Ctsm, Ctso, Ctsq, Ctsr, Ctss, Ctsw, Ctsz, Egln1, Egln2, Egln3, Elane, F10, F12, F13a1, F13b, F2,
F7, F9, Fam20a, Fam20b, Fam20c, Gm4787, Gm5347, Gm5409, Habp2, Hpse, Hpse2, Hrg, Htra1, Htra3, Htra4, Hyal1, Hyal2, Hyal3, Hyal4, Hyal5, Hyal6, Itih1, Itih2, Itih3, Itih4,
Itih5, Kazald1, Kng1, Kng2, Ky, Lox, Loxl1, Loxl2, Loxl3, Loxl4, Masp1, Masp2, Mep1a, Mep1b, Mmp10, Mmp11, Mmp12, Mmp13, Mmp14, Mmp15, Mmp16, Mmp17, Mmp19, Mmp1a, Mmp1b,
Mmp2, Mmp20, Mmp21, Mmp23, Mmp24, Mmp25, Mmp27, Mmp28, Mmp3, Mmp7, Mmp8, Mmp9, Mug2, Ngly1, Ogfod1, Ogfod2, P3h1, P3h2, P3h3, P4ha1, P4ha2, P4ha3, P4htm, Pamr1, Pappa,
Pappa2, Pcsk5, Pcsk6, Plat, Plau, Plg, Plod1, Plod2, Plod3, Prss1, Prss12, Prss1l, Prss2, Prss3, Prss3l, Pzp2, Serpina10, Serpina11, Serpina12, Serpina1a, Serpina1b, Serpina1c, Serpina1d, Serpina1e, Serpina1f,
Serpina3a, Serpina3b, Serpina3c, Serpina3f, Serpina3g, Serpina3k, Serpina3m, Serpina3n, Serpina5, Serpina6, Serpina7, Serpina9, Serpinb10, Serpinb11, Serpinb12, Serpinb13, Serpinb1a, Serpinb1b, Serpinb1c, Serpinb2, Serpinb3a, Serpinb3b, Serpinb3c, Serpinb3d, Serpinb5,
Serpinb6a, Serpinb6b, Serpinb6c, Serpinb6d, Serpinb7, Serpinb8, Serpinb9, Serpinb9b, Serpinb9c, Serpinb9d, Serpinb9e, Serpinb9f, Serpinb9g, Serpinc1, Serpind1, Serpine1, Serpine2, Serpine3, Serpinf1, Serpinf2, Serping1, Serpinh1, Serpini1, Serpini2, Slpi,
Spam1, Spinkl, St14, Stfa1, Stfa2, Stfa2l1, Stfa3, Sulf1, Sulf2, Tgm1, Tgm2, Tgm3, Tgm4, Tgm5, Tgm6, Tgm7, Timp1, Timp2, Timp3, Timp4, Tll1, Tll2, Tmprss15, Tpbpa, Tpbpb,
Try10, Try4, Try5, U06147

Parent terms: is a Matrisome-associated
